Organism: Homo sapiens
Source: Probes & Drugs

Targets (4):
- AMPC: biochemical pActivity 5.25
- LMNA (lamin A/C): biochemical pActivity 4.95
- MAPK1 (mitogen-activated protein kinase 1): biochemical pActivity 4.9
- RORC (RAR related orphan receptor C): biochemical pActivity 4.85

Compound: PD229452
